hsa-miR-3180-3p
Homo sapiens, ENCORI (starBase), predicted sites supported by Argonaute CLIP-seq

Targets (440):
ABCA2, ABCA3, ABHD12, AC007192.1, AC093525.2, AC132217.2, ADAP1, ADGRE5, AFAP1, AFDN, AFF1, AGO1, AGPAT3, AK5, AKT1S1, AL441992.2, AMFR, ANKRD52, AP1B1, APLN, ARFRP1, ARHGAP17, ARHGAP35, ARID3A, ARL8A,
ASAP1, ASCC2, ASPNAT, ATCAY, ATF7, ATN1, ATP1A3, ATP2A2, ATP5F1D, ATP6V0A1, ATP6V0C, ATP8B2, AURKA, BBC3, BCAM, BEGAIN, BICRA, BIRC5, BRD4, C1QTNF5, C1RL, C6orf141, C8orf82, CALY, CAMTA2,
CAPNS1, CBARP, CBFA2T3, CBL, CBX6, CCDC85C, CCDC97, CD151, CDK19, CDK6, CDKN1A, CELF2, CELSR2, CEND1, CEP170B, CGGBP1, CHMP1A, CHST1, CITED2, CKB, CLCN6, CLDND1, CLTC, COL27A1, COL5A1,
COL5A2, COL7A1, CORO1B, CPLX1, CREB5, CREBBP, CRTC1, CSK, CSRP1, CTNNA1, CTTN, CYTH1, DCAF10, DCAF15, DDIT4, DGKD, DGKZ, DIDO1, DIO2, DMWD, DNAJC16, DST, DUSP1, DYSF, EEF1A2,
EEF2, EFNA3, EFNB1, EIF4G1, ELAVL1, ELOF1, EMP3, ENAH, ENTREP3, EP400, FADS1, FAM120A, FAM168B, FAM43A, FBXL16, FKBP8, FLNA, FMN2, FMNL3, FOXC1, FOXK1, FOXP4, FOXRED2, FRMD8, FSCN1,
FXYD5, FZD2, G6PD, GATAD2A, GIT1, GLI3, GMEB2, GNA11, GNB1, GOLGA2, GOLGA3, GPAT4, GPR173, GRB10, GRINA, GRK6, GRWD1, GSK3A, H2AX, HAND1, HAX1, HCFC1, HIC2, HIP1R, HIPK2,
HOXA3, HOXC11, HPCAL1, IGF1R, IGF2, IL18BP, ILF3, INO80D, INPPL1, INS-IGF2, INTS11, IP6K1, IRGQ, ITM2B, ITSN1, JAG2, JOSD1, JPT2, JUNB, JUND, JUP, KCTD12, KDM2A, KIFC2, KLC1,
KLF16, KLF7, KMT2D, KPNA6, L1CAM, LAMA5, LGALS3BP, LGI3, LMTK3, LRATD1, MAD2L2, MAF, MAGEH1, MAP4, MAPK8IP2, MAPKAPK2, MARVELD1, MAST3, MAST4, MCF2L, MED24, MEGF9, MEIS1, MEN1, METTL24,
MFRP, MGP, MIDN, MIEF1, MINK1, MLLT1, MMP15, MMRN1, MOCS2, MRGBP, MRPL12, MSI1, MTA1, MTSS2, MYH9, MYO1D, NAV2, NCDN, NCOR1, NCOR2, NDRG1, NDST1, NECTIN2, NFIC, NFIX,
NISCH, NKX3-2, NONO, NOVA2, NPTX1, NRARP, NSD2, NUB1, NUCB1, NUP50, NXF1, OPA3, OTUB1, PABIR2, PABPC1, PACS1, PACSIN1, PACSIN2, PAK4, PALLD, PCDH1, PCDHGA1, PCDHGA10, PCDHGA11, PCDHGA12,
PCDHGA2, PCDHGA3, PCDHGA4, PCDHGA5, PCDHGA6, PCDHGA7, PCDHGA8, PCDHGA9, PCDHGB1, PCDHGB2, PCDHGB3, PCDHGB4, PCDHGB5, PCDHGB6, PCDHGB7, PCDHGC3, PCDHGC4, PCDHGC5, PCGF2, PCGF3, PCYT2, PDGFA, PER2, PFKFB4, PHACTR4,
PHB2, PHF12, PIK3R2, PINX1, PIP5K1C, PKMYT1, PLEC, PLXNA3, PNPLA2, PNRC1, POGLUT3, POLH, PPFIA3, PPM1F, PPM1L, PPP1R26, PRDM6, PREX1, PRKCD, PRKCSH, PRKDC, PROSER3, PRR12, PRR22, PSMF1,
PTBP1, PTGES2, PTGFRN, PTPN1, PTPN14, PYGB, QKI, QSOX2, R3HDM1, RAB3A, RABL6, RANBP9, RCN3, RDH10, REPIN1, RERE, REXO1, RHOB, RLIM, RNF144B, RNPEPL1, RNPS1, RPL28, RPL29, RRP1,
RRP1B, RTBDN, RTL8B, RTL8C, SALL1, SBF1, SBK1, SCAF1, SCYL1, SDF4, SEC14L1, SEMA6A, SEMA6C, SEPTIN3, SETD1A, SETD1B, SF1, SH3BGRL2, SH3GL1, SH3PXD2B, SHANK3, SHISA5, SIK1, SIX2, SKI,
SLC10A7, SLC25A1, SLC27A4, SLC35E1, SLC41A1, SLC6A11, SLCO5A1, SLITRK1, SLX9, SMAD3, SMARCC2, SMNDC1, SNCB, SNX8, SOBP, SOD3, SOX12, SOX13, SOX7, SPATA2, SPEN, SPOUT1, SPPL3, SREBF1, SREBF2,
SRF, STK17B, STRN4, STX1A, STXBP1, SUGP2, SUN2, SYAP1, SYNGR2, SYPL1, SYVN1, TACC3, TANC2, TAX1BP3, TBC1D16, TBX1, TCF7L2, TET3, TFAP2C, TGFB1, THSD4, TINAGL1, TIPE1, TLX3, TMEM127,
TMEM129, TMEM63A, TMEM63C, TNFAIP1, TNRC18, TNRC6A, TPRN, TRIO, TSPYL2, TUBB6, UFC1, UHMK1, UNC13A, URB1, USP11, USP2, VEGFA, VPS37B, VSTM2L, WWP2, XIAP, XPO6, YWHAQ, ZBTB7B, ZC3H18,
ZC3H7B, ZCCHC14, ZCCHC24, ZDHHC17, ZFHX2, ZFHX3, ZFP36L1, ZFPM1, ZMIZ1, ZMIZ2, ZNF213, ZNF385A, ZNF628, ZNF703, ZNF865
